Organism: Homo sapiens
Source: miEAA, NPInter mature

microRNAs (2):
- hsa-miR-494-3p
- hsa-miR-6835-3p

microRNA set: LINC00545
